mmu-miR-1938
Mus musculus, DIANA-TarBase v9

Targets supported by HITS-CLIP (2):
- Scd2 (stearoyl-Coenzyme A desaturase 2)
- Ptpra (protein tyrosine phosphatase receptor type A)
